Organism: Homo sapiens
Source: Harmonizome dataset GDSC Cell Line Gene Expression Profiles
Set type: cell line
Association: gene-cell line associations by differential expression of gene across cell lines
Measurement: gene expression by microarray

High expression (153):
RHCG, CORO2A, GSK3B, IPPK, SCO2, CXCL11, STARD5, ERP44, SERPINB4, SERPINB3, PSMB7, SAA1, PTBP3, TNFSF10, TBC1D2, ARPC5L, CCNA2, KIF20B, BTN3A3, PEX13, KRT16, TMPRSS11D, KRT6B, APOBEC3A, INHBA,
IL36G, H2BC4, HMOX2, CKS2, TDRD7, N4BP1, MYO1B, SLC31A2, SCPEP1, DSG3, SMU1, SLC31A1, PISD, TRAF3IP2, BICD2, S100A8, SAA4, NOL8, VCPIP1, RAB14, KIF20A, PGLYRP4, PSMD5, LYN, FGD6,
SLC2A9, DTX2, TP63, RIGI, CNGB1, FAT2, S100A9, MR1, KLK8, IFIT3, KLF7, CXCL10, TENM2, PCYT1A, IRF6, IL1B, BAG3, ENTPD7, KLK7, GOLGA1, HERC5, SLC25A28, PTGS1, CBLC, VNN3P,
AGFG1, SPRR1B, SOD2, TRIM14, GBP1, RTP4, CDH3, BCL2L13, KRT14, UBAP1, WNT4, PAFAH1B2, TOPORS, TPX2, CCNB2, S1PR5, S100A12, KRT5, PCTP, VRK2, NDUFA8, OASL, CTSC, GJB5, ULBP2,
RNF19B, KLK5, SPRR2B, CTSV, POLE3, GFOD1, HLA-G, ITGB6, HERC6, SPTLC1, IL1A, ATP5IF1, DSC3, ACE2, CALML3, PPP1R7, CCNB1, ZBTB43, CEP55, MMP28, DNAH17, TUBD1, ZNF165, MOB1A, CDKN2D,
MMP13, TLR2, TMBIM1, YWHAZ, KRT17, RASIP1, GPR87, LPAR3, DAPK3, SELENOW, SRCAP, SOX15, TLR3, ZNF510, SLC28A3, INVS, PRPF4, TGM1, UBE2W, GEMIN6, GOSR2, DCTN3, HCAR3, EHHADH, ARMC1,
S100A7, IFI6, SPRR1A

Low expression (319):
EIF2B4, CAD, KIR2DL5A, KCNH1, POU3F3, SCUBE2, IGSF6, EPB42, RFX1, NONO, RFX2, GTF3C2, MAGEB3, OXNAD1, SLC4A2, TUSC2, SLC16A4, SCN2A, NTN1, DTNB, LONP2, SLC6A1, PDE4D, SLC34A1, WDR43,
ARIH2, CCR6, WAS, ABCB4, DENND4B, RBMXL2, FXYD2, SPICE1, SLC5A6, RBM5, KALRN, INSL6, MAB21L2, SSX2, SERPINB10, ZNF767P, PDE3A, GTF3A, SND1, GPR37L1, KCNN3, LRIT1, SLC19A1, GH2, GRM4,
COL9A1, MINAR1, MAML3, MAST1, SLC35E2A, PRKN, EXTL2, LRP2, SMAD5-AS1, NOTCH4, CASQ1, F11, EFNA5, SOX1, PRP4K, SLC43A1, BMX, SCT, REPIN1, CD2, CDX2, FABP1, ZNF157, IL13, IGLL1,
TRDN, KRT35, MAP9, CECR7, EP400, CES1P1, F13B, RPS7, RPLP0, INHBE, PRKCG, SPON1, SCAP, ODC1, TRA, KIDINS220, E2F6, TRRAP, CHRNA4, GHSR, ALPP, DBNDD1, SYN1, CRYBB3, EMX1,
GPR132, CST7, CBLN1, FCAR, KNG1, H3C1, BMP10, PADI4, SNAP91, F9, ASXL2, CAVIN2, SLC7A6, NID2, TNNI3K, HCG9, GZMM, TXNL1, CRCP, MBD1, SRY, GPR22, BABAM2, ZNF76, ALG13,
GGTLC2, FOXB1, AADAC, NIN, TBXAS1, LGR5, NAV1, AP3B2, RPL10L, POLA1, SPOCK3, FLJ13224, PUS7, TCF15, S100G, TEX264, OR2H1, SLC17A2, HSD3B1, SNX17, LOC390998, RRP15, ANKRD53, RDH14, PSORS1C2,
FUS, ZNF345, TRPM1, OR10H1, KRT76, REG1A, ASGR1, ADCY8, CCL17, ACP1, POMC, TNKS, OGG1, OR1G1, ZNF212, ANKRD28, LECT2, MYH7, NR3C2, ZBTB7C, ATP13A1, SERPINA2, TMA7, RBM6, SLC13A2,
TNMD, NXF1, POLR2J, ATP8B4, ZNF137P, GLYAT, ZNF528, MAGEF1, RYBP, CD6, MRPL20, PPP1R1A, FKBP6, WT1, DYNC1LI1, TDRD12, PHTF2, REG3A, TBC1D5, RARA, DPH2, PRKAR2A, MYH4, ABCF2, PLGLA,
SLC9A3, PCDHA2, PMPCB, DPEP1, ALX3, SMPD3, TSC2, ECE2, ATP2B1, NSUN5P1, ELF5, CETP, ROBO4, AHSA2P, HOXB13, PRND, GIMAP4, RPL15, SHQ1, TATDN2, TLN2, CALY, CYP2A13, CSN1S1, EIF3L,
CD8A, MAGEA4, SLC6A5, BCL7B, RNASEH1, GCGR, ROCK2, NHLH1, ARPP21, RABGEF1, PPBP, NRF1, NCOR2, UTP14A, CFTR, MGAT3, FOXG1, SORBS2, VSIG4, UGT2A3, NPFF, LSAMP, AOAH, GLI2, GJA5,
CRYBA4, CNGA3, TCF21, CORIN, PRDM16, CRYBB1, GSC2, CTNS, KCNJ4, MAK16, EDA2R, ACTR3B, DTNA, GRIA1, GNMT, SLC30A1, KCNN1, GYPE, C7, ZSCAN18, PKD1, SLC22A8, ANKRD10, DES, SLC25A38,
PKNOX2, APBA2, BANP, DDR2, S100A5, KCNQ1DN, AMBN, SPINK1, IL17A, HEATR1, LTA, IFRD2, BUD23, OR2C1, KRT85, SMARCC1, RGS4, GPX3, DHX30, ATP2A3, FRMPD1, PAGE1, SPARCL1, SOSTDC1, DYNC2I1,
CLN8, DSPP, CHKA, ROS1, TLX1, CYP2F1, SLC8A2, OMP, RPL14, CYP51A1, GHRH, SMAD6, GREM1, TUBB2B, BHMT2, APEX1, GCM2, MYL7, SLC2A11

Gene list: BB30-HNC
